# Colforsin

Organism: Homo sapiens
Source: Harmonizome dataset CTD Gene-Chemical Interactions
Set type: chemical
Association: gene-chemical associations by manual literature curation
Measurement: association by literature curation

Genes (149):
CREBBP, ITGA3, MAPK1, AREG, PPP1R1B, FGF2, CACNA1G, VASP, GH1, ALPI, GRIN1, PLA2G2A, SLC5A5, SOCS3, SESN1, AHR, MYH7, TAC1, CASP1, PPP1R12A, F2RL3, AKT1, CGA, HRH2, NPPA,
CYP19A1, ERVFRD-1, HMGCR, CREM, HSPA5, PNPLA2, KLK2, PTGS2, IL1B, CDH1, MAPK3, ITGA1, ACACA, ACTA2, NTF3, IL2RA, CEBPA, CNR2, PDE2A, STAR, TP53, SELE, RARRES2, ADRA1A, NR5A2,
IER3, XIAP, AKT3, TYR, REN, TIMP2, PRKACA, CYP1A2, ADCY5, NR4A1, LYZ, DCT, LHB, IGF1, HCAR2, INHBA, FST, NR4A2, IL12B, CXCL8, CREB1, CYP1A1, FGF8, CIDEC, F2,
NR4A3, ESR2, SIRT1, TGFB1, CRYAB, AR, CFTR, IL23A, GSTA4, F2R, CASP3, FGF9, LIPE, HRH3, IL10, HSD11B2, FSHB, ADRB2, RB1, GSTA3, ITGB1, CYP1B1, GSK3B, DBH, CGB3,
AKT2, GPBAR1, LTC4S, SOD2, PARP1, IL13, RELB, KLK3, MITF, CYP11A1, ADCY6, CRH, HMOX1, GCM1, BMP6, PRKAA1, IL6, IFNG, CYP11B1, CACNA1I, PRL, GCG, RELA, NR3C1, DRD2,
FOSB, HTR1A, SLC2A5, SMN2, ACHE, CACNA1H, KCNH2, FGF10, BDNF, TRPV1, USF1, INSIG1, AOC1, TH, GAST, PAX8, HTR7, PNPLA6, IL12A, ZNF461, DIO2, PDE1B, TNF, ADRB1

Link: http://ctdbase.org/detail.go?type=chem&acc=D005576
